Organism: Homo sapiens
Source: Harmonizome dataset GO Biological Process Annotations 2025
Set type: biological process
Association: gene-biological process associations from curated gene annotations
Measurement: association by literature curation

Genes (22):
ENGASE, FUT8, GANAB, GANC, GNPTAB, GNPTG, HEXA, HEXB, MAN1A1, MAN1A2, MAN1C1, MAN2A1, MAN2A2, MGAT4A, MGAT4B, PRKCSH, ST8SIA1, ST8SIA2, ST8SIA3, ST8SIA4, ST8SIA5, ST8SIA6

Gene set: N-glycan processing
The conversion of N-linked glycan (N = nitrogen) structures from the initially transferred oligosaccharide to a mature form, by the actions of glycosidases and glycosyltransferases. The early processing steps are conserved and play roles in glycoprotein folding and trafficking. (Gene Ontology, GO_0006491)
Link: http://amigo.geneontology.org/amigo/term/GO:0006491
